pancreatic cancer, susceptibility to, 2
Homo sapiens, GenCC gene-disease validity submissions

Identifier: MONDO:0013235

Genes (1):
- BRCA2 (BRCA2 DNA repair associated): strong (autosomal dominant, Genomics England PanelApp) PMID:30558719
